Set: inositol phosphate phosphatase activity
Species: Homo sapiens
Database: Harmonizome dataset GO Molecular Function Annotations 2015
Description: Catalysis of the reaction: inositol phosphate(n) + H2O = inositol phosphate(n-1) + phosphate. This reaction is the removal of a phosphate group from an inositol phosphate. (Gene Ontology, GO_0052745)
Link: http://amigo.geneontology.org/amigo/term/GO:0052745
Set type: molecular function

Genes (16):
INPP5J, IMPA2, INPP5B, INPP5A, OCRL, ITPK1, MINPP1, BPNT2, INPP5D, INPP1, PTEN, BPNT1, INPP5E, IMPA1, INPP5K, SYNJ1
